# CSNK1D (casein kinase 1 delta)

Organism: Homo sapiens
Source: KEA3, PTMsigDB library
Content: substrates from PTMsigDB

Substrates (24):
ZNF322, MAPT, EPAS1, TARDBP, CTNNB1, YAP1, UHRF1, WEE1, PER2, PRKD2, BACE1, MTSS1, TP53, NCOA3, DVL2, NEDD9, KIR3DL1, HIF1A, MDM2, PSEN2, DCK, CDH1, PPP5C, APC
